Organism: Homo sapiens
Source: ChEA3 tissue library, pancreas
Content: genes co-expressed with the factor in samples of this tissue

Co-expressed genes (300):
ZNF99, RP11-15G8.1, AC010886.2, TERB1, CCNB3P1, RPL21P135, LRRC37A5P, GSDMA, GPR83, PCDHB1, TDRD12, SLC36A2, MEIOC, ANKRD45, AC083899.1, TMPRSS11B, MKRN9P, HSP90AB7P, RP11-362F19.2, KIAA1210, RP1-296G17.3, RP1-34L19.1, BTBD7P1, CTC-543D15.1, ANKUB1,
MS4A2, LGI1, CNDP1, TRIM72, ZNF969P, ZNF492, AC063976.7, MS4A10, H2BC26, IBA57, AC016712.1, NANOGP1, OR1AB1P, CTSLP2, WBP2NL, RP11-483G21.3, AICDA, TMEM239, RP11-809N15.3, CCR4, PPIAL4G, GPLD1, RP5-994D16.11, CNR2, RRN3P1,
CFAP251, ERCC4, RP11-358L22.2, RP11-354K4.1, AC074141.3, KB-1980E6.2, BCORP1, RP11-386I23.1, PGBD4, FFAR2, GDPGP1, SUZ12P1, TNIP3, RP11-179A10.2, RP3-499B10.3, CIMIP5, GSTT4, RP11-119F7.3, AGBL2, CFAP107, AFMID, ALG14, ZNF100, NIFKP4, GAN,
CSF2RA, GRM7, MMACHC, SCRG1, AC005281.1, MAS1, ZBTB25, EIF2S2P5, RHOXF2B, TMEM105, MIXL1, ZNF876P, RP11-503N18.5, STAR, FBXO48, RP11-383G6.4, SHLD2P1, ANKRD30B, BCDIN3D, MYO3B, RBM17P4, MIR9-1HG, LRRC37A, RPS6P21, RP11-451G4.2,
PPIE, RNASEH2B, AC002429.5, MAEL, ARHGAP42P4, INTS6, RP11-346I3.2, DMBT1L1, FAM74A4, ZIM3, ZG16, RP11-112N23.1, RP11-163G10.2, GPATCH2, CYP1A2, FAM124A, KLLN, UBTFL11, FANCD2, RP11-473P24.2, EEF1A1P31, RP13-93L13.2, AC009967.3, SLC60A2P1, SLC52A1,
ZNF90P1, SHCBP1L, DCLRE1C, CACNG2, RPL5P17, OAZ3, SYCP3, RP11-494M8.1, DPPA4, HMGB3P5, LYPD4, ENO4, PPIL6, SPATA4, RP11-353N4.5, RHD, ABC7-42418200C9.1, TEDDM1, NDUFAF4P2, AC017078.1, CTD-3006G17.2, RBM22P2, ZNF688, TFAP4, FAM76A,
RP11-157G21.2, RP11-114M5.1, RPL6P21, EYA1, VDAC1P8, SYCP1, ASGR1, MOBP, RHOXF2, RPL7P36, RP11-631M6.3, RPS3AP5, FAM110D, CIBAR1P1, ZNF284, RPS2P45, BMS1P8, CTC-479C5.12, PEAK3, TPM4P1, CCDC148, CHST5, RPL10P3, TUBBP2, ZNF577,
CDIN1, RPL23AP19, KIAA0825, CTD-2521M24.4, NAP1L1P2, POU5F1B, IL5RA, ZSWIM1, GAPDHP39, CTD-2369P2.10, CD3G, RP11-531F16.3, MYADML, PCNX2, SLC5A5, GABBR2, RP11-154D6.2, MTRNR2L4, CCNDBP1, ZNF93, SULT1A1, ZNF285, CRB1, RP11-462L8.2, ZNF268,
OFD1P17, SLC26A4, CPEB1, HMGB1P39, C10orf67, SCYL3, LILRA5, TPT1P12, AKAP17BP, ZYG11A, ZNF578, SFI1, AC008686.1, RP11-21G15.1, AGBL4, CDKL1, CTD-2538A21.1, RP11-334E6.2, HTATSF1P1, RP11-628J14.1, RP11-113I24.1, AC010733.5, AC073055.2, TBR1, DDX6P2,
CALN1, RP11-466F5.9, UBTFL9, CT55, RP11-532L16.1, ADRB1, NPM1P14, RP1-292B18.1, SRGAP2B, GSTA9P, AC004938.5, KXD1, AARD, OR7E148P, ECT2L, ZNF66, RPL5P14, ZNF519P3, DLX6, PDZD7, GCM1, LLNLF-187D8.1, AC091493.1, MTND2P40, RP11-561B11.1,
SHLD2P2, RAD51AP1P1, FGF8, CMB9-14B22.1, MARK2P8, MTND5P21, RP4-791C19.1, RP11-608O8.2, NDUFB4P2, RPS4XP1, MYOG, RP11-347H15.2, DCUN1D3, HEPACAM, SPATA6, FUCA1P1, ZNF723, RP11-43P5.1, RP11-123C21.2, RPL7P10, MARVELD2, ZNF92P2, UBE2NL, DNAJB5P1, ATP1A4,
CD47, ACTG1P9, SEC14L3, CATSPER2P1, PPARA, RP11-345I18.4, ZNF733P, OR7E21P, FKBP1C, RPL22P18, RP3-341D10.1, RP4-673D20.6, SDHCP4, AC004386.4, OR2H2, DAW1, RP11-474L11.5, ERHP1, TPT1P11, CELF5, TUBB4BP7, CYCSP35, AC006509.7, MKRN5P, ABHD18

Transcription factor: ZNF726 (zinc finger protein 726)
